Organism: Macaca mulatta
Source: Gene Ontology annotations
Aspect: biological process
Evidence codes: ISS sequence or structural similarity

Genes annotated directly (1):
- TXN (thioredoxin): involved in, ISS

GO term: positive regulation of DNA binding
Any process that increases the frequency, rate or extent of DNA binding. DNA binding is any process in which a gene product interacts selectively with DNA (deoxyribonucleic acid).
Identifier: GO:0043388
Synonyms: up regulation of DNA binding; up-regulation of DNA binding; upregulation of DNA binding
Parent terms: is a positive regulation of binding; is a regulation of DNA binding
